Organism: Drosophila melanogaster
Source: Alliance of Genome Resources disease annotations
Evidence codes: IEA electronic annotation

Associated genes (13):
- Ance-3 (Ance-3): implicated via orthology, IEA based on ACE (Hsa)
- Vhl (von Hippel-Lindau): implicated via orthology, IEA based on VHL (Hsa)
- Ance-5 (Ance-5): implicated via orthology, IEA based on ACE (Hsa)
- Spn28Dc (Serpin 28Dc): marker via orthology, IEA based on Serpine1 (Rno)
- Hph (HIF prolyl hydroxylase): implicated via orthology, IEA based on EGLN1 (Hsa)
- GATAd (GATAd): marker via orthology, IEA based on Gata1 (Rno)
- Ance-2 (Ance-2): implicated via orthology, IEA based on ACE (Hsa)
- Ance-4 (Ance-4): implicated via orthology, IEA based on ACE (Hsa)
- glob1 (globin 1): implicated via orthology, IEA based on HBB (Hsa)
- Acer (Angiotensin-converting enzyme-related): implicated via orthology, IEA based on ACE (Hsa)
- srp (serpent): marker via orthology, IEA based on Gata1 (Rno)
- sima (similar): implicated via orthology, IEA based on EPAS1 (Hsa)
- Ance (Angiotensin converting enzyme): implicated via orthology, IEA based on ACE (Hsa)

Further genes annotated to more specific terms (11):
- CG32271 (uncharacterized protein)
- CG33159 (uncharacterized protein)
- CG7059 (uncharacterized protein)
- CG8726 (uncharacterized protein)
- hop (hopscotch)
- Lnk (Lnk)
- Snmp1 (Sensory neuron membrane protein 1)
- Snmp2 (Sensory neuron membrane protein 2)
- Snx16 (Sorting nexin 16)
- sphe (spheroide)
- ZnT63C (Zinc transporter 63C)

Disease: polycythemia
A bone marrow disease characterized by an increased number of red blood cells in the bloodstream resulting in thicker blood and reduced blood flow.
Identifier: DOID:8432
Synonyms: erythrocythemia; erythrocytoses; Erythrocytosis; polycythemias
Parent terms: is a bone marrow disease; is a hematopoietic system disease
Child terms with annotated genes: hypermanganesemia with dystonia 1 (1); primary polycythemia (12); acquired polycythemia (2)
